# type I transforming growth factor beta receptor binding (GO:0034713)

Organism: Mus musculus
Source: miEAA, GO Annotations indirect mature

microRNAs (33):
- mmu-miR-224-5p
- mmu-miR-15a-5p
- mmu-miR-18b-5p
- mmu-miR-340-5p
- mmu-miR-125b-2-3p
- mmu-miR-26a-5p
- mmu-miR-301b-3p
- mmu-miR-181a-5p
- mmu-miR-425-5p
- mmu-miR-1298-5p
- mmu-miR-362-3p
- mmu-miR-122-5p
- mmu-miR-9-5p
- mmu-miR-149-5p
- mmu-miR-877-3p
- mmu-miR-21a-5p
- mmu-miR-196b-5p
- mmu-miR-130b-3p
- mmu-miR-467f
- mmu-miR-329-3p
- mmu-miR-196a-5p
- mmu-miR-29b-2-5p
- mmu-miR-466q
- mmu-miR-181b-5p
- mmu-miR-297a-5p
- mmu-miR-3065-5p
- mmu-miR-669c-3p
- mmu-miR-18a-5p
- mmu-miR-497b
- mmu-miR-29b-3p
- mmu-miR-140-3p
- mmu-miR-324-3p
- mmu-miR-466f-3p
